GO term: lactosylceramide 4-alpha-galactosyltransferase activity
Species: Sus scrofa
Database: Gene Ontology annotations
Description: Catalysis of the reaction: beta-D-galactosyl-(1,4)-D-glucosylceramide + UDP-galactose = alpha-D-galactosyl-(1,4)-beta-D-galactosyl-(1,4)-D-glucosylceramide + UDP.
Identifier: GO:0050512
Synonyms: lactosylceramide 4-a-galactosyltransferase activity
Parent terms: is a UDP-galactosyltransferase activity
Aspect: molecular function
Evidence codes: IEA electronic annotation

Genes annotated directly (1):
- A4GALT (alpha 1,4-galactosyltransferase): enables, IEA
